# glomerulus development (GO:0032835)

Organism: Rattus norvegicus
Source: miEAA, GO Annotations indirect mature

microRNAs (5):
- rno-miR-378a-3p
- rno-miR-34a-5p
- rno-miR-15b-5p
- rno-miR-1-3p
- rno-miR-16-5p
